lipid translocation (GO:0034204)
Caenorhabditis elegans, WormEnrichr library Coexpression Predicted GO Biological Process 2018

Set type: genes predicted for the term from their co-expression with genes already linked to it

Genes (147):
psme-4, hpo-29, F25G6.9, hipr-1, nsun-2, par-1, tbc-14, R06F6.8, K02F3.2, catp-6, wars-1, ced-7, cul-3, hsp-1, cand-1, glo-4, ipla-1, gcn-1, rme-8, gon-2, tank-1, nhl-2, rbc-1, tars-1, F44E7.4,
cnt-1, lpd-3, abcf-3, tbc-9, pifk-1A, tftc-1, gcy-28, F22G12.4, prk-1, nxf-1, cmtr-1, let-711, itr-1, unc-16, F46F11.1, atl-1, farl-11, par-4, snf-6, hpo-11, zyg-8, rde-12, csr-1, alkb-8, ears-1,
ubr-1, pad-1, sma-10, egl-4, smg-1, ints-1, eel-1, fbxl-3, scc-2, vps-54, M04F3.5, sec-31, pigk-1, cogc-1, lin-41, abt-2, epg-5, ttc-7, uso-1, iars-2, klf-1, skn-1, gop-1, rpl-7, mca-3,
R05D3.12, pitr-1, zyg-9, mrp-7, gei-17, cyld-1, dhc-1, hgap-2, xpd-1, ints-2, fln-1, pezo-1, gpa-16, eef-2, hecd-1, catp-7, skih-2, agef-1, ppw-1, daf-2, unc-116, sec-16A.1, ncr-1, dagl-2, Y47G6A.5,
egl-10, sqv-6, iars-1, bre-3, gap-3, T04A8.7, vps-13D, chc-1, copa-1, F55F10.1, smgl-1, wrn-1, vps-11, pmr-1, cars-1, hsp-6, rde-1, unc-11, gcy-12, let-765, znfx-1, spl-3, phkb-1, gmps-1, pde-2,
marc-6, pod-2, mars-1, npp-14, rabx-5, Y54E2A.4, eat-6, copb-1, tsg-101, trpp-8, vps-35, cogc-4, ego-2, Y54E10A.11, acly-2, phka-1, hsp-90, rrf-3, haf-2, top-3B, glna-1, sel-2
